# Drug- or toxin-induced pulmonary arterial hypertension ORPHA:275786

Organism: Homo sapiens
Source: Enrichr library Orphanet Augmented 2021
Set type: genes associated with a disease
Resource: http://www.orphadata.org/

Genes (101):
- EXOC6B (exocyst complex component 6B)
- ERC1 (ELKS/RAB6-interacting/CAST family member 1)
- PALLD (palladin, cytoskeletal associated protein)
- APP (amyloid beta precursor protein)
- PALS1 (protein associated with LIN7 1, MAGUK p55 family member)
- ROCK2 (Rho associated coiled-coil containing protein kinase 2)
- ARHGAP21 (Rho GTPase activating protein 21)
- ARHGEF12 (Rho guanine nucleotide exchange factor 12)
- GOLGB1 (golgin B1)
- SECISBP2L (SECIS binding protein 2 like)
- TJP1 (tight junction protein 1)
- PEAK1 (pseudopodium enriched atypical kinase 1)
- HECTD2 (HECT domain E3 ubiquitin protein ligase 2)
- RABGAP1 (RAB GTPase activating protein 1)
- TRIO (trio Rho guanine nucleotide exchange factor)
- LIMCH1 (LIM and calponin homology domains 1)
- TAOK1 (TAO kinase 1)
- RASAL2 (RAS protein activator like 2)
- CLIP1 (CAP-Gly domain containing linker protein 1)
- BLTP1 (bridge-like lipid transfer protein family member 1)
- DYNC1LI2 (dynein cytoplasmic 1 light intermediate chain 2)
- FARP1 (FERM, ARH/RhoGEF and pleckstrin domain protein 1)
- TULP4 (TUB like protein 4)
- EVI5 (ecotropic viral integration site 5)
- RAPH1 (Ras association (RalGDS/AF-6) and pleckstrin homology domains 1)
- PPFIBP1 (PPFIB scaffold protein 1)
- IL6ST (interleukin 6 cytokine family signal transducer)
- APBB2 (amyloid beta precursor protein binding family B member 2)
- SPIRE1 (spire type actin nucleation factor 1)
- LIFR (LIF receptor subunit alpha)
- DOCK1 (dedicator of cytokinesis 1)
- ZNF532 (zinc finger protein 532)
- CAMSAP2 (calmodulin regulated spectrin associated protein family member 2)
- PRICKLE2 (prickle planar cell polarity protein 2)
- CDC42BPB (CDC42 binding protein kinase beta)
- PPP2R3A (protein phosphatase 2 regulatory subunit B''alpha)
- MRTFB (myocardin related transcription factor B)
- ZYG11B (zyg-11 family member B, cell cycle regulator)
- MAP4K3 (mitogen-activated protein kinase kinase kinase kinase 3)
- CLOCK (clock circadian regulator)
- AKAP11 (A-kinase anchoring protein 11)
- PIK3C2A (phosphatidylinositol-4-phosphate 3-kinase catalytic subunit type 2 alpha)
- GUCY1A2 (guanylate cyclase 1 soluble subunit alpha 2)
- PCDHGA9 (protocadherin gamma subfamily A, 9)
- CTTNBP2NL (CTTNBP2 N-terminal like)
- PTPRG (protein tyrosine phosphatase receptor type G)
- EEA1 (early endosome antigen 1)
- MAP2 (microtubule associated protein 2)
- DST (dystonin)
- FMNL2 (formin like 2)
- CDR1 (cerebellar degeneration related 1)
- ITSN1 (intersectin 1)
- RNF180 (ring finger protein 180)
- STARD13 (StAR related lipid transfer domain containing 13)
- SAMD4A (sterile alpha motif domain containing 4A)
- WASL (WASP like actin nucleation promoting factor)
- MAGI3 (membrane associated guanylate kinase, WW and PDZ domain containing 3)
- CDC42BPA (CDC42 binding protein kinase alpha)
- CDH11 (cadherin 11)
- TTC3 (tetratricopeptide repeat domain 3)
- SCARB2 (scavenger receptor class B member 2)
- PARVA (parvin alpha)
- TCAF1 (TRPM8 channel associated factor 1)
- ITGAV (integrin subunit alpha V)
- PCYOX1 (prenylcysteine oxidase 1)
- PTPN21 (protein tyrosine phosphatase non-receptor type 21)
- DOCK7 (dedicator of cytokinesis 7)
- KIDINS220 (kinase D interacting substrate 220)
- KIF1B (kinesin family member 1B)
- TRIM2 (tripartite motif containing 2)
- ARHGAP5 (Rho GTPase activating protein 5)
- TRIP11 (thyroid hormone receptor interactor 11)
- SASH1 (SAM and SH3 domain containing 1)
- ZMYND11 (zinc finger MYND-type containing 11)
- MAP1B (microtubule associated protein 1B)
- PSD3 (pleckstrin and Sec7 domain containing 3)
- PCDHGB7 (protocadherin gamma subfamily B, 7)
- NCKAP5 (NCK associated protein 5)
- DYNC1H1 (dynein cytoplasmic 1 heavy chain 1)
- DIP2C (DIP2 acetate--CoA ligase C (putative))
- BMPR2 (bone morphogenetic protein receptor type 2)
- TMEM47 (transmembrane protein 47)
- MPDZ (multiple PDZ domain crumbs cell polarity complex component)
- TANC1 (tetratricopeptide repeat, ankyrin repeat and coiled-coil containing 1)
- NAV1 (neuron navigator 1)
- NF1 (neurofibromin 1)
- TTC3P1 (tetratricopeptide repeat domain 3 pseudogene 1)
- AFF4 (ALF transcription elongation factor 4)
- CRIM1 (cysteine rich transmembrane BMP regulator 1)
- PAFAH1B1 (platelet activating factor acetylhydrolase 1b regulatory subunit 1)
- BACE1 (beta-secretase 1)
- PARD3B (par-3 family cell polarity regulator beta)
- MYO9A (myosin IXA)
- ANKIB1 (ankyrin repeat and IBR domain containing 1)
- RASSF8 (Ras association domain family member 8)
- UBR3 (ubiquitin protein ligase E3 component n-recognin 3)
- NCKAP1 (NCK associated protein 1)
- NFIB (nuclear factor I B)
- FAT4 (FAT atypical cadherin 4)
- CACNA2D1 (calcium voltage-gated channel auxiliary subunit alpha2delta 1)
- SGCB (sarcoglycan beta)
